# Knee pain in last month 6159 7

Organism: Homo sapiens
Source: Enrichr library UK Biobank GWAS v1
Set type: genes mapped to variants associated with a trait
Resource: https://www.ukbiobank.ac.uk/tag/gwas/

Genes (14):
- ALDH1A2 (aldehyde dehydrogenase 1 family member A2)
- AMIGO2 (adhesion molecule with Ig like domain 2)
- CDH23 (cadherin related 23)
- COL27A1 (collagen type XXVII alpha 1 chain)
- DPYD (dihydropyrimidine dehydrogenase)
- GASK1A (golgi associated kinase 1A)
- GDF5 (growth differentiation factor 5)
- GLIS3 (GLIS family zinc finger 3)
- HSD17B10 (hydroxysteroid 17-beta dehydrogenase 10)
- MAPK1IP1L (mitogen-activated protein kinase 1 interacting protein 1 like)
- MEGF11 (multiple EGF like domains 11)
- MLN (motilin)
- RING1 (ring finger protein 1)
- SLC44A2 (solute carrier family 44 member 2 (CTL2 blood group))
